# fumarylacetoacetase activity (GO:0004334)

Organism: Homo sapiens
Source: miEAA, GO Annotations indirect mature

microRNAs (4):
hsa-miR-93-5p, hsa-miR-375-3p, hsa-miR-34a-5p, hsa-miR-24-3p
